# positive regulation of lipoprotein transport

Organism: Bos taurus
Source: Gene Ontology annotations
Aspect: biological process
Evidence codes: IEA electronic annotation; ISS sequence or structural similarity

Any process that activates or increases the rate or extent of lipoprotein transport.

Genes annotated directly (4):
- APOE (apolipoprotein E): involved in, IEA
- PGRMC1 (progesterone receptor membrane component 1): involved in, IEA; ISS
- RXRA (retinoid X receptor alpha): involved in, IEA
- TMEM97 (transmembrane protein 97): involved in, ISS

Identifier: GO:0140077
Parent terms: is a positive regulation of protein transport; is a regulation of lipoprotein transport
Regulates: positively regulates lipoprotein transport
